microRNA set: Splicing factor NOVA regulated synaptic proteins
Species: Homo sapiens
Database: miEAA, miRPathDB WikiPathways mature

microRNAs (4):
hsa-miR-1179 hsa-miR-126-3p hsa-miR-1268a hsa-miR-8088
